RENI syndrome
Homo sapiens, Rat Genome Database disease ontology annotations

A familial nephrotic syndrome that has material basis in autosomal recessive inheritance of homozygous or compound heterozygous mutation in the sphingosine-1-phosphate lyase 1 (SGPL1) gene on chromosome 10q21.

Identifier: DOID:0080265
Synonyms: nephrotic syndrome 14; nephrotic syndrome type 14; NPHS14; sphingosine phosphate lyase insufficiency syndrome; SPLIS
Parent terms: is a autosomal recessive disease; is a familial nephrotic syndrome
Evidence codes: IAGP association of genotype and phenotype

Genes annotated directly (1):
- SGPL1 (sphingosine-1-phosphate lyase 1): IAGP from ClinVar; IAGP from OMIM; IAGP from ClinVar PMID:25741868; 2 more
